Disease: juvenile polyposis-hereditary hemorrhagic telangiectasia syndrome
Species: Caenorhabditis elegans
Database: Alliance of Genome Resources disease annotations
Description: A syndrome characterized by hamartomatous polyps in the gastrointestinal tract, telangiectases of the skin, and oral and nasal mucosa, epistaxis, and arteriovenous malformations of the lungs, liver, brain, and gastrointestinal tract that has material basis in heterozygous mutation in the SMAD4 gene on chromosome 18q21.2.
Identifier: DOID:0111543
Synonyms: generalized juvenile polyposis with pulmonary arteriovenous malformation; hereditary hemorrhagic telangiectasia with juvenile polyposis coli; JP/HHT SYNDROME; JP-HHT; JPHHT Syndrome; JPHT
Parent terms: is a juvenile polyposis syndrome; is a hereditary hemorrhagic telangiectasia
Evidence codes: IEA electronic annotation

Associated genes (1):
- sma-4 (Dwarfin sma-4;MH2 domain-containing protein): implicated via orthology, IEA based on SMAD4 (Hsa)
